Gene set: cellular response to leucine
Species: Homo sapiens
Database: Harmonizome dataset GO Biological Process Annotations 2023
Description: Any process that results in a change in state or activity of a cell (in terms of movement, secretion, enzyme production, gene expression, etc.) as a result of a leucine stimulus. (Gene Ontology, GO_0071233)
Link: http://amigo.geneontology.org/amigo/term/GO_0071233
Set type: biological process
Association: gene-biological process associations from curated gene annotations
Measurement: association by literature curation

Genes (11):
KLHL22, LARS1, MTOR, RPTOR, RRAGD, SESN1, SESN2, SESN3, STAMBPL1, UBR1, UBR2
